# ascospore wall beta-glucan biosynthetic process

Organism: Nakaseomyces glabratus CBS 138
Source: Gene Ontology annotations
Aspect: biological process
Evidence codes: IEA electronic annotation

The chemical reactions and pathways resulting in the formation of beta-glucans, compounds composed of glucose residues linked by beta-D-glucosidic bonds, found in the walls of ascospores.

Genes annotated directly (1):
- GAS5 (1,3-beta-glucanosyltransferase): acts upstream of or within, IEA

Identifier: GO:0034412
Synonyms: ascospore wall beta-glucan anabolism; ascospore wall beta-glucan biosynthesis; ascospore wall beta-glucan formation; ascospore wall beta-glucan synthesis
Parent terms: is a ascospore wall beta-glucan metabolic process; is a fungal-type cell wall beta-glucan biosynthetic process
